# PMC3326643 F2

Organism: Homo sapiens
Source: Enrichr library PFOCR Pathways 2023
Set type: genes read from a pathway figure of a published paper
Resource: https://pfocr.wikipathways.org/

Genes (9):
- ELF3 (E74 like ETS transcription factor 3)
- IRS1 (insulin receptor substrate 1)
- NF1 (neurofibromin 1)
- PDCD4 (programmed cell death 4)
- PDK1 (pyruvate dehydrogenase kinase 1)
- PTEN (phosphatase and tensin homolog)
- RHEB (Ras homolog, mTORC1 binding)
- TSC1 (TSC complex subunit 1)
- TSC2 (TSC complex subunit 2)

Study: PMC3326643
